Organism: Mus musculus
Source: Enrichr library MGI Mammalian Phenotype 2017
Set type: genes associated with a phenotype

Genes (95):
- Cyp1a1 (cytochrome P450, family 1, subfamily a, polypeptide 1)
- Abcd3 (ATP-binding cassette, sub-family D member 3)
- Pex7 (peroxisomal biogenesis factor 7)
- Acvrl1 (activin A receptor, type II-like 1)
- Chordc1 (cysteine and histidine rich domain containing 1)
- Bbs4 (Bardet-Biedl syndrome 4)
- Ppt2 (palmitoyl-protein thioesterase 2)
- Abcg5 (ATP binding cassette subfamily G member 5)
- Pzp2 (PZP alpha-2-macroglobulin like 2)
- Sirt7 (sirtuin 7)
- Pck1 (phosphoenolpyruvate carboxykinase 1, cytosolic)
- Igf2r (insulin-like growth factor 2 receptor)
- Alms1 (ALMS1, centrosome and basal body associated)
- Atp8b1 (ATPase, class I, type 8B, member 1)
- Asxl1 (ASXL transcriptional regulator 1)
- Cpe (carboxypeptidase E)
- Pkhd1 (polycystic kidney and hepatic disease 1)
- Sptb (spectrin beta, erythrocytic)
- Nlrp3 (NLR family, pyrin domain containing 3)
- Dlk1 (delta like non-canonical Notch ligand 1)
- Nr1h4 (nuclear receptor subfamily 1, group H, member 4)
- Bbs5 (Bardet-Biedl syndrome 5)
- Tnf (tumor necrosis factor)
- Amacr (alpha-methylacyl-CoA racemase)
- Fasl (Fas ligand)
- Krt18 (keratin 18)
- Cyp19a1 (cytochrome P450, family 19, subfamily a, polypeptide 1)
- Arg1 (arginase, liver)
- Cbs (cystathionine beta-synthase)
- Bscl2 (BSCL2 lipid droplet biogenesis associated, seipin)
- Acan (aggrecan)
- Agpat2 (1-acylglycerol-3-phosphate O-acyltransferase 2)
- Agl (amylo-1,6-glucosidase, 4-alpha-glucanotransferase)
- Neil1 (nei endonuclease VIII-like 1 (E. coli))
- Cyp27a1 (cytochrome P450, family 27, subfamily a, polypeptide 1)
- Spi1 (Spi-1 proto-oncogene)
- Kmt2a (lysine (K)-specific methyltransferase 2A)
- Fads2 (fatty acid desaturase 2)
- Smap1 (small ArfGAP 1)
- Socs1 (suppressor of cytokine signaling 1)
- Trp53 (transformation related protein 53)
- Scp2 (sterol carrier protein 2, liver)
- Sgsh (N-sulfoglucosamine sulfohydrolase (sulfamidase))
- Acox1 (acyl-Coenzyme A oxidase 1, palmitoyl)
- Lta (lymphotoxin A)
- Trim37 (tripartite motif-containing 37)
- Otc (ornithine transcarbamylase)
- Sec61a1 (SEC61 translocon subunit alpha 1)
- Pparg (peroxisome proliferator activated receptor gamma)
- Bhlha15 (basic helix-loop-helix family, member a15)
- Insr (insulin receptor)
- Smpd1 (sphingomyelin phosphodiesterase 1, acid lysosomal)
- Mtss1 (MTSS I-BAR domain containing 1)
- Zdhhc13 (zinc finger, DHHC domain containing 13)
- Lipa (lipase A, lysosomal acid type)
- Lrp6 (low density lipoprotein receptor-related protein 6)
- Bpnt1 (3'(2'), 5'-bisphosphate nucleotidase 1)
- Scg5 (secretogranin V)
- Arid4a (AT-rich interaction domain 4A)
- G6pc1 (glucose-6-phosphatase catalytic subunit 1)
- Clca2 (chloride channel accessory 2)
- Foxp3 (forkhead box P3)
- Entpd5 (ectonucleoside triphosphate diphosphohydrolase 5)
- Ctsa (cathepsin A)
- Pkd2 (polycystin 2, transient receptor potential cation channel)
- Gnmt (glycine N-methyltransferase)
- Gba1 (glucosylceramidase beta 1)
- Pdcd1 (programmed cell death 1)
- Lactb2 (lactamase, beta 2)
- Abcb11 (ATP-binding cassette, sub-family B member 11)
- Wnt5a (WNT family member 5A)
- Uaca (uveal autoantigen with coiled-coil domains and ankyrin repeats)
- Ppara (peroxisome proliferator activated receptor alpha)
- Hgsnat (heparan-alpha-glucosaminide N-acetyltransferase)
- Ctsg (cathepsin G)
- Spta1 (spectrin alpha, erythrocytic 1)
- Abcb4 (ATP-binding cassette, sub-family B member 4)
- Hnf1a (HNF1 homeobox A)
- Lpin1 (lipin 1)
- Tet2 (tet methylcytosine dioxygenase 2)
- Lepr (leptin receptor)
- Rasgrp1 (RAS guanyl releasing protein 1)
- Tnfrsf11a (tumor necrosis factor receptor superfamily, member 11a, NFKB activator)
- Slc37a4 (solute carrier family 37 (glucose-6-phosphate transporter), member 4)
- Stk11 (serine/threonine kinase 11)
- Hadha (hydroxyacyl-CoA dehydrogenase trifunctional multienzyme complex subunit alpha)
- Nr1h3 (nuclear receptor subfamily 1, group H, member 3)
- Stat5b (signal transducer and activator of transcription 5B)
- Uros (uroporphyrinogen III synthase)
- Irf8 (interferon regulatory factor 8)
- Ank1 (ankyrin 1, erythroid)
- Npc1 (NPC intracellular cholesterol transporter 1)
- Traf6 (TNF receptor-associated factor 6)
- Ccr2 (C-C motif chemokine receptor 2)
- Grb10 (growth factor receptor bound protein 10)

Gene list: MP:0000599 enlarged liver
